# phosphatidylinositol kinase activity

Organism: Xenopus tropicalis
Source: Gene Ontology annotations
Aspect: molecular function
Evidence codes: IEA electronic annotation

Catalysis of the reaction: ATP + a phosphatidylinositol = ADP + a phosphatidylinositol phosphate.

Genes annotated directly: enables, IEA (8):
pip5k1c pip5k1b pip5k1a pip4k2b pip5kl1 pip4k2a pikfyve pip4k2c

Further genes annotated to more specific terms (11):
pi4k2a, pi4k2b, pi4ka, pi4kb, pik3c2a, pik3c2b, pik3c2g, pik3c3, pik3ca, pik3cb, pik3cg

Identifier: GO:0052742
Synonyms: 1-phosphatidylinositol kinase activity
Parent terms: is a lipid kinase activity; is a phosphotransferase activity, alcohol group as acceptor
Child terms with annotated genes: 1-phosphatidylinositol-3-phosphate 5-kinase activity (1); 1-phosphatidylinositol 4-kinase activity (4); 1-phosphatidylinositol-3-kinase activity (7); 1-phosphatidylinositol-4-phosphate 5-kinase activity (6); 1-phosphatidylinositol-5-phosphate 4-kinase activity (3); 1-phosphatidylinositol-4-phosphate 3-kinase activity (6); 1-phosphatidylinositol-4,5-bisphosphate 3-kinase activity (4); 1-phosphatidylinositol-5-kinase activity (1)
